Liver_Tzur09_1908genes
Homo sapiens, GeneSigDB

Table S5. Differentially-expressed genes throughout development; Multiple genes were significantly (p<0.01  at least two-fold) differentially-expressed between these stages when considerably more genes were upregulated (1908 probe sets  1509 mapped genes) than downregulated (432 probe sets  301 mapped genes) in the later stage compared to the earlier one

Tissue: Liver
Study organism: Human
Platform: affy_U133Plus2
Source paper: PMID 19841744, TableS51

Genes (1574):
RNF128, TUBB1, POLE3, HIPK1, MAP1LC3B, MATR3, NR1H4, YEATS4, DKC1, LAPTM4B, HNRNPA2B1, ADNP, TMEM230, ZNF146, PNO1, CCNF, DLG1, AP5M1, FDFT1, CALM1, SAE1, ANP32E, PECR, LAMP1, PGM2L1,
PSENEN, EP300, GANAB, SLC25A11, HECTD1, SENP2, SLC22A15, CITED2, SLC16A10, RBBP4, AC090937.2, PIK3CA, CIDEB, EML4, PRKAR2B, SMARCA2, PTGR1, MCUR1, FZD5, CCNDBP1, SMAD4, ABCC2, LMBRD2, BRWD1, LAP3,
RBM6, LYST, SLC35A3, SLCO2B1, DZIP3, PARG, DAD1, CDC14B, NAA25, ZNF512, APLP2, MRPL42, NLK, DDX42, TRIM10, UBR3, KRCC1, RAP2B, NDRG2, ATP11B, HIPK2, YWHAE, CEP76, FARSA, RIDA,
CACUL1, GBA2, RHAG, EIF2S3, SULT1E1, GPX3, SMAD2, DNAJB4, OAT, PIGC, ZXDC, PSIP1, ERLEC1, P4HB, NMNAT3, CTAGE8, GHITM, ANKLE1, INIP, EPB41L4B, STIP1, TXN2, KLB, ELF1, RFC5,
WBP11, VPS37A, LAMTOR3, ZNF827, R3HDM4, ABHD10, GEMIN2, JAK1, FASTKD5, SUOX, RP11-392O18.1, ELP1, CA2, SLC43A3, RBM22, GOLGA8B, NCEH1, ALDH18A1, BNIP3, SRR, TM9SF3, ABHD3, CCZ1B, TPD52, RDX,
YES1, BIRC5, TUSC3, USP21, HAPSTR1, COG5, NRP1, INTS6L, PIGP, MTERF2, VTA1, RPE, FNDC3A, KLHDC3, TBL1XR1, STX3, SRP72, RABGGTB, LDLR, AHSA1, PTPN11, POLR3C, ZFYVE21, MARCHF5, NID1,
TMEM245, ITPRID2, PEX2, TRAM1, DLD, SLC30A1, SRSF1, HSDL2, CUL2, RP11-220I1.1, SSR1, AC000120.8, TMED5, SRSF2, CLU, ZNF746, ATP6V0A1, FYB2, RCC1L, GAB1, RNASE4, FGFR2, TOPBP1, TAF11, CRK,
POLR2E, PTBP1, C1QBP, ANXA7, CTTN, CLINT1, RNF123, BUB1B, VPS50, SGPP1, PRRC1, ADD1, RNASEH1, NPC1, NUP62CL, SERPINF1, SNCA, GTF3C3, DEGS1, EPG5, DNAJC10, DNAJC3, RSPRY1, FKBP5, FH,
ABCF2, SACK1D, BLOC1S6, HADHA, MRPS28, ANLN, ART4, CENPF, TRIM13, PRKAR1A, XPO7, CCNL1, AKT1S1, MPC2, C2, SUMO3, PTPN12, RHEB, EXOC6, DNAJC14, ZNF681, DONSON, ARSD, USP32, PACRGL,
GTPBP10, ZNF12, GFI1B, DAZAP2, ZNF765, WFS1, TAB2, UTP4, ENO1, DEPDC1, ZSCAN32, PRPS1, AMD1, CSPP1, SUDS3, KNTC1, CLIP1, VSNL1, CALU, ERLIN2, NFATC3, SUPT4H1, TXNRD1, HNRNPK, HIF3A,
GABPB1, AP1AR, SLBP, IFNGR1, DNAJC4, SEC62, ORC5, INSIG1, LRRC59, RNF138, KLHL7, SNORA16A, SLC2A9, GPBP1L1, APOE, ALDH3A2, RLIG1, RPS6KA3, KLF13, HMGCS2, AC012379.1, BUB1, ASAP1, PIK3C2G, TSPAN6,
NEAT1, THBS1, MIER3, NUCKS1, DUSP1, TMEM9B, BEX4, PRIMPOL, TEX261, U2SURP, STRN3, TRIM59, RCHY1, DMTN, SIAH2, PHF23, YBX1, DDC, BAG2, CDC5L, PBLD, TTC17, NCOR1, CYP3A4, NEDD4,
MED23, PRPF4, PRPF31, TXNDC16, NUS1, UBE2N, REPS2, UCK2, PPID, FERMT2, SRSF9, KCTD3, NPRL3, AKAP1, PPP1R12A, MDM4, AIDA, PNN, CDK8, RETSAT, GPHN, CREBZF, HNRNPF, ARID1A, SNORD14C,
CDYL, DPYS, FBXO7, BCL2L11, DBT, RP11-368J21.2, H2AZ2, EMC4, DRG2, RP11-98I9.4, MRPL30, HERPUD2, TMF1, SPG7, FAM76A, KIF1B, SNRNP27, NFYC, MARCHF6, CRKL, ZBTB1, GPSM2, LTAP1, ATL2, DIS3,
MAPKAP1, MASP1, MEMO1, CDC42, SERPINC1, GORASP2, WDR26, AP2A1, CAST, RABGAP1L, NFKB1, UBXN4, AC090186.1, CHMP1B, RPRD1A, FBXO9, API5, SKAP2, EIF4E, FBXL4, GBA3, CYC1, OGA, RP11-122A3.2, PCSK6,
UBE2C, LRCH3, IL6ST, IGFBP3, FBXO8, TOB1, PCK1, CCNG2, AC090579.1, PPP6R3, FRYL, SQLE, HMMR, ANGPTL3, ARMC1, ATP2A2, NCOA3, SETX, MIER1, INSIG2, CHEK2, ATM, TUG1, QKI, HMGN5,
PRMT3, NCBP1, NEDD4L, SDHD, C5orf24, CPSF6, TBL1X, RDH10, CTH, NEMF, CASP2, SMIM7, ELP4, CPS1, CDK17, SSBP3, IPO7, FOXO3, SCFD1, HNRNPU, PLXNB1, ACSL1, GLS2, AKAP19, SMARCC1,
CHCHD3, CDC6, TRA2B, SC5D, TAF1A, CLCC1, PPP1R2, CRHBP, PXK, ARMC8, BZW1, WIPI1, HSPA13, RAD1, PBRM1, LRRC41, CPB2, CASD1, GNAI3, CDK7, MYO1B, TENT2, RAB5C, KIF20A, ORC4,
FKBP1A, SMARCA1, ITM2B, AGO2, IL20RB, WSB1, CAND1, MCC, RC3H2, ZNF277, HLA-DRA, LYN, MAP2K1, SRPK2, SOD2, UQCRC2, FGFR1OP2, PRMT6, PKLR, PSMD10, MLX, PCGF5, FNDC3B, FAM149B1, CPNE3,
ATP6AP2, UBE2D3, TTPAL, TGIF1, TOMM22, TRIM23, MTRR, BRCC3, NOLC1, EGLN1, BBX, PCNP, HNRNPD, SEPTIN10, SLC25A37, GYPB, LRIF1, RALGAPB, RARS2, H2BC12, LARP1, PRIM2, DNTTIP1, RP11-508M1.3, KDM6A,
SDC3, EEA1, LARP4B, CNOT7, ATR, DVL3, STEAP1, SEL1L, NUP153, POLR2J4, PAPOLA, MXI1, TSR1, ANXA4, REL, GLYATL1, SGCE, USP34, PKP4, TRA2A, NDRG3, UBE4B, OXSR1, PRPF39, ANP32A,
RSL24D1, CFL1, ID1, HNRNPC, SDC2, DTL, NAP1L4, LIFR, MRPL44, DARS1, SEH1L, VAMP3, MAPRE1, MGAT2, ALDH6A1, APOB, ITFG1, ATP1B1, SNX2, METTL13, PPA1, GDI2, MTFR1, PAPSS1, MITD1,
MAN1A1, ZIM2, FAM76B, SRSF6, SDHC, RBM15, NECTIN2, BSG, ADH5, SNW1, PTGR3, TMED2, ILF3, RBPMS, MBTD1, SENP3, MED1, SMG8, USP15, NREP, DNAAF5, SMCHD1, ST6GAL1, AL109749.1, SLC23A2,
LSM4, PLEKHF2, EPOR, SRGN, KPNA2, KDM7A, SLC16A1, CEP55, APC, SS18, WBP4, UBA6, UBE2H, ERBIN, PEG10, CDKN3, SEC23IP, SLC30A7, TTF2, ANKRD10, MYC, PPM1D, KDELR3, ANKH, CNOT8,
EFR3A, CMAS, LUC7L, BOD1L1, MMP14, PTER, PRMT5, DUS4L, RPS6KB1, GALK2, SKIC8, SLC17A9, NET1, NCAPD3, SYPL1, TMCC2, CNOT9, HNRNPH1, AK2, MCEE, KBTBD2, ALDOB, PDIA3, ZCCHC4, TM4SF1,
FBLN1, CBLL1, B3GNT2, ATF1, PDCD10, USP38, HMGCR, TADA1, SNX5, CYBB, CCDC117, NRBF2, RP11-700P18.1, TIA1, CCNY, MAPK14, ASCC1, VMP1, DDA1, SARDH, CCT2, DNA2, CIP2A, SCYL2, CSNK2A1,
GAPDH, FBXO34, NADK2, LDAH, TM9SF4, TSN, HSP90AB1, CFI, UPRT, ABHD18, KIT, GGA2, CAPZA2, NBAS, KDELR1, PPP2R5C, AKAP11, PCNX2, MCM4, GDE1, UBE2B, PREP, LAMP2, SFPQ, SLK,
TMEM126B, ARL5A, SLC38A4, DHX15, APH1A, VIRMA, MDN1, GATM, MINPP1, PRELID3B, UBXN7, PYCR2, FAM120A, ABHD5, SLC11A2, SFR1, TPX2, SMARCAD1, AASDHPPT, NOTCH2, LPP, ARL13B, SEC11A, HGD, KIF14,
EDEM3, ELL2, POGK, UBE2M, NAA50, CLN8, VEGFA, ENOPH1, RP11-132M7.3, C1orf174, TIPRL, STK38L, L3MBTL2, TIMM21, ACSM3, LEPROT, COBLL1, STAG2, DSTN, TMCO1, TCAIM, SETD9, ITGB1, RAPH1, AP1M1,
RBP4, ORC2, MPEG1, TMPO, PSAP, PDE8A, HACD3, SSBP2, PAXBP1, SMARCA4, SKIC3, ZNF780A, CYP4A11, IGF2R, SIAH1, SNAP23, ACSL6, CAPRIN1, UBR2, PON2, EPSTI1, DPP4, MTUS1, PRKDC, TM2D1,
MTX2, SINHCAF, N4BP2L1, MFSD6, ALDH1A1, RBM8A, MBD4, MAT2B, LANCL3, PGD, TFRC, TXLNG, REXO2, TMEM168, CMTM3, NEDD1, BMS1P1, CLN6, PPP1CB, ADSS2, FAM20B, RRM1, DNAJB9, TUBGCP4, SLC6A9,
H3-3B, SAR1B, CALD1, CDKN2D, PDLIM5, TMX1, SNAPC3, IRF2BP2, RIMOC1, PHF2, MT-ND2, AREL1, RAC1, PRPS2, MCM7, NBR1, SLC22A3, POT1, DRAM2, CPEB4, RAB5A, NEK2, NARS2, RAB18, NUFIP2,
ACP1, AC068446.1, MIB1, PSEN1, LIPA, FEN1, NIPA1, M6PR, NFE2L2, TMEM165, PLG, FGB, PI4KB, SLC16A9, CMTM6, AP3B1, FBXL5, ZHX1, NDFIP2, MAP4K3, RYK, ACLY, SCD, BNIP3L, GSE1,
AC010889.1, PSMF1, SLC38A6, AP1S2, WASHC4, UGCG, DENND10, YIPF5, TTC5, TIMM23, ANAPC10, TMEM14A, PPP1R21, GCLC, MAD2L1, AZIN1, POLR2J2, RB1CC1, CDK19, RAB3GAP2, UBE2T, PEX3, TMEM64, MESP1, RCL1,
NRAS, AC010859.1, APOOL, ZNF304, SREK1, TMEM9, ARL6IP6, ARPC5, WNK3, TFR2, ORMDL1, COCH, IDH1, HAUS6, AMMECR1, PLA2G12B, PDCD6IP, SPTA1, NPL, FANCM, PPP6C, SLC30A5, PIGQ, PAH, NOL7,
CHST2, SCOC, MKLN1, TM9SF2, MED6, SPECC1, ADD3, ANKRD12, LMAN1, SERP1, DLEU2, PCBD1, MRPL43, VANGL1, PRDX3, SLC39A14, CRTAP, RAD17, PIKFYVE, CLASP2, SETD2, HDIP1, OSBPL9, IMMP1L, EXOC5,
MPHOSPH9, CLPTM1, ATG10, RAB4A, BAZ1A, LUC7L2, JMJD1C, CSTF1, CDC50B, ABI1, ABHD12, ATP6V1C1, PRRG4, ENPP3, CDK2, ACHE, VTI1B, HTATIP2, PSMA3, TBC1D4, GLUL, MAPK1, AC003102.1, ARFGEF2, IDE,
RNGTT, PUM2, SLC9D1, ITSN1, MYCBP2, MAT2A, FKBP4, BPNT2, TRPC1, UBE2G1, MRPL39, MED12, SNRNP40, EXOSC3, DHX36, CEP85, ASAH1, RIF1, RELCH, GFM1, DCAF11, GRAMD2B, INCENP, PA2G4, PCGF6,
GATD3, GYPE, TFDP1, ZBED4, NIPBL, RIT1, CYB5A, FIGNL1, DCPH1, ETNK1, C1S, AMN, MRPL18, MARCHF7, USO1, COMMD10, MAP3K7, PTBP3, PABIR1, MAN2A1, SEPTIN10P1, TYMS, TBCEL, TMEM181, PPARA,
CSNK1A1, UBE2K, HMGCS1, CKAP5, OCLN, NNT, PDIA6, COL2A1, ARPC1A, IPO5, PCMT1, ACVR1, PSMC3, ANKRD28, NONO, WDR48, CYB5B, WEE1, SMIM15, GART, PRUNE1, ACSL4, LYVE1, GALNT5, POLR3F,
ADAM9, PALM2AKAP2, OGT, TUBGCP5, BCL2L1, SUPT20H, RAB14, ASCC3, TRRAP, SEC23B, PNPLA8, DIMT1, TNRC6B, DCUN1D1, MCCC2, CFL2, ZNF711, GABARAPL2, TRAPPC11, GALNT7, SLC33A1, ANAPC5, ACTB, NUP98, RBM7,
NECAP1, CMAHP, NSMAF, ODF2, PAG1, LCP1, C4orf33, TCAF1, ELOVL1, LACTB, SLC35D1, SFT2D1, TOP2A, SELENOP, PLSCR1, CHPT1, RP11-58B17.1, VPS13A, ALAD, SLC71A1, NUP210, ROCK1, DNAJB6, ABHD6, MT1G,
OSTC, BCL11A, CHIC2, RUFY1, GON7, TNPO1, SPRED2, RHOBTB3, WIPF2, DDX21, MIR103A2, MAP2K2, CRYZ, KCTD9, CANX, IPO11, BCOR, TM4SF4, CDC27, RPA1, ASPH, HERC2P9, USP10, BTRC, KDSR,
CFAP100, ENSA, SCAF11, KLF3, STK38, ATP8B1, ZNF264, MSI2, MLLT10, ARV1, RBMS1, PNKD, BRF2, MSH6, SNURF, NUP50, PEX11B, SH3BGRL, POLE2, SAFB, PSMA1, HSPA4, PROX1, DERL1, COPB1,
MPV17, ARFRP1, C6orf62, MIA3, BAP1, PSMD5, AC124303.3, DDX20, TMEM14B, PIK3R1, RANBP9, POLR2C, ARHGAP5, SNRPD1, B3GALNT1, TKT, APPL2, FBXO3, MED7, TDO2, SPART, MGST1, GYPA, PRPF40A, TUBGCP3,
PIBF1, OIP5, SYNCRIP, CASP8AP2, MAGT1, ASF1A, KDM3B, PPP2R5D, HDLBP, TRMU, AC011978.1, TRIM58, PPP2R1B, NUCB1, ARFGAP3, ATP7B, SLF1, RP11-65D13.1, SF3A1, SMIM8, DDX18, NFYB, AGTR1, XBP1, ATG5,
USP16, RHBDD1, MAGOH, RMND5A, PRP4K, ZNF148, COPZ1, SERINC3, MCL1, NDUFB4, PCMTD2, KDELR2, BAG1, AKIRIN1, ERLIN1, ABCA1, AXL, PTP4A2, RPS27, SAP18, DCTD, CREB1, FAR1, ST13, PSMC2,
ARF4, MED28, ZDHHC17, NCAPG2, KYNU, CDV3, SLC39A8, FREM3, ALKBH5, AC106864.2, STX16, PDCD4, SLC37A4, CIRBP, THOC2, YWHAQ, SH3D19, SNORA26, MTO1, OSBP2, BTG3, SEC61A1, DENND4A, MTMR4, SUMO2,
FOLH1, TMEM41B, CYP3A7, JAK2, NR3C1, TAF12, TCEAL8, TLK2, HBS1L, ZBTB44, RICTOR, NUDT4, XRCC4, CYP20A1, MAGI3, FCER1G, SET, USP24, SRPK1, PAK2, PHF20L1, TAF4, ITGA6, NSD2, SMAD5,
YOD1, MBOAT2, TFCP2, CERS2, KIF2A, PARP9, YWHAZ, ZFP36L2, SEPTIN2, SULT1C2, MALAT1, ITCH, RPS23, PGRMC1, RFC3, C3orf38, MPDU1, KCTD6, HIBADH, MORC3, PLK4, TSPAN3, CD46, SLC39A6, PPP1R11,
PCID2, AC007390.5, ADH1A, DNAJA4, PGK1, GEMIN7, GPCPD1, DPPA4, KMT2C, CLDND1, MED13, NUDT21, FNBP4, TCF7L2, PPIF, DDX3X, ITGA4, RBMS3, GK, PRPF18, NAT1, ANXA5, HLA-G, SH3GLB2, SPEN,
DHRS4-AS1, GTF2H2, ZNF644, BRCA2, CEP20, SAV1, RSBN1, SNORA63, MED30, CNBP, FAM13A, TLN1, IL1RAP, LRRC28, MOB1B, YRDC, CDC16, ALB, HSD17B4, CCDC50, SBDS, ERG28, BUB3, GOLGA7, AJUBA,
RAB2B, TMEM87B, DMAC2L, SMC4, E2F5, UCP2, FUBP1, SCP2, PNPT1, RIOK3, CTB-89H12.4, PGGT1B, WAPL, IGLC2, SLC29A1, CTSC, GSK3B, SLC25A39, ARIH2, SPAG9, DDX5, HHEX, ARMC10, SRSF8, CD58,
GET3, ZNF207, CPSF2, YBX3, OCIAD1, GNB5, TPR, FOLR1, ATAD2, DDX52, VDAC1, SMC3, UBR5, HLTF, FUS, TUBB2B, CLCN3, PCBP1, MSH2, DCAF17, SNX3, RASA1, SEC23A, ENPP2, NEMP1,
CAVIN2, E2F2, DUSP5, RP4-604K5.1, MFN1, ATP6V1B2, EIF2AK1, CREM, MS4A4A, SPESP1, USP9Y, RMND1, SLC1A5, DSG2, MORF4L1, CYB5R3, ARL6IP1, MS4A6A, NSUN4, SRSF7, PSAT1, SERBP1, ERMP1, TASOR, GRK6,
DCTN4, CNOT6, H2BC7, FNTA, PDZD8, TSEN15, NCAPH, SERINC1, MLLT3, KIF2C, GCLM, HSPD1, RTCA, AC114498.6, CDC40, TANK, BACH1, POLR2K, MAP4K5, NMD3, PARPBP, MED21, LINS1, ATP6V1A, WTAP,
FBXO30, DICER1, TRMT13, XRN2, OIT3, KMT5A, NAPA, ATRX, MVK, AGPAT5, ERO1A, LMBRD1, CTNNA1, STAU1, AL109938.1, SIN3A, PICALM, ELAVL1, RAP1GDS1, PAK1, XPNPEP1, NFYA, SERPIND1, SEC22C, CGGBP1,
NSFL1C, MAZ, SPCS2, EIF3J, KIF22, SNX9, DLAT, AQP1, TP53, CKAP2L, RNF115, TRIOBP, COPS8, HAT1, SH3GLB1, ST3GAL6, EIF5, THAP1, PPA2, DHRS7B, CDK16, C9orf40, CD164, PAWR, NBPF15,
ATOSA, MS4A7, XRN1, PTP4A1, SIK3, GSPT1, APOO, MOB4, CFLAR, KLHL23, SLC2A2, GLRX3, FMO5, WDR1, EXOSC2, KIF23, MTF2, CAT, TAGLN2, SDE2, MGST3, FNIP1, SOCS2, TRMT1L, GCH1,
GFM2, LPIN2, TMEM260, ACTR3, PLD1, CDK1, GADD45A, NUDCD2, MRPL50, SLC66A3, ADIPOR1, PIK3C2A, VAPA, CALCOCO1, YWHAH, MANEA, VSIG4, HBP1, ARF1, CHST11, CSF3R, SRSF10, OAZ1, CCNE2, CAPN7,
SRRM1, TAF9, CYB5R4, PHOSPHO1, RBM47, ME2, HNRNPDL, ARPC4-TTLL3, MBNL1, TMEM70, RPRD1B, ACAD8, GATAD1, ACOX2, WNK1, ARHGDIB, TSC22D1, MED8, HMGN4, PPP1R15B, COP1, SCML1, RP11-65F13.1, RP11-80H18.3, MAPRE2,
URI1, VDAC3, CLDN1, TNRC6A, SIGMAR1, NFATC2IP, CHORDC1, RAB1A, HEMGN, SPTLC2, IFNAR1, NAMPT, SF3B1, ADAM10, RAB8B, CEP57, SREK1IP1, PCBP2, NFIA, PIGF, METAP2, RP11-347C12.2, TGFBR2, UCHL5, AK3,
PTK2, SH3BGRL3, RHOA, AC011043.1, B2M, XRCC5, CTDSPL2, NR5A2, PSMD12, C6orf120, TOR1AIP1, BET1, ST6GALNAC4, ARFGEF1, RFC1, CHMP2B, AGA, SLC25A46, STARD4, HJURP, SLC38A2, RANGAP1, RAB2A, KPNA1
